# Peritoneal Adhesion

Organism: Homo sapiens
Source: Harmonizome dataset DisGeNET Gene-Disease Associations
Set type: disease
Association: gene-disease associations curated from genetic association studies
Measurement: genetic association by data aggregation from genome-wide association and other genetic association studies

Genes (30):
- ABCB1 (ATP binding cassette subfamily B member 1)
- ACTB (actin beta)
- CCN2 (cellular communication network factor 2)
- CD44 (CD44 molecule (IN blood group))
- CD68 (CD68 molecule)
- CX3CR1 (C-X3-C motif chemokine receptor 1)
- EGR1 (early growth response 1)
- EZH2 (enhancer of zeste 2 polycomb repressive complex 2 subunit)
- ICAM1 (intercellular adhesion molecule 1)
- IL13 (interleukin 13)
- IL15 (interleukin 15)
- IL1A (interleukin 1 alpha)
- IL1B (interleukin 1 beta)
- IL1RN (interleukin 1 receptor antagonist)
- IL6 (interleukin 6)
- ITGA5 (integrin subunit alpha 5)
- ITGAV (integrin subunit alpha V)
- MEFV (MEFV innate immunity regulator, pyrin)
- MSLN (mesothelin)
- PDPN (podoplanin)
- PLAT (plasminogen activator, tissue type)
- PLG (plasminogen)
- SDHA (succinate dehydrogenase complex flavoprotein subunit A)
- SERPINB2 (serpin family B member 2)
- SERPINE1 (serpin family E member 1)
- TBC1D9 (TBC1 domain family member 9)
- TGFB1 (transforming growth factor beta 1)
- TGFB3 (transforming growth factor beta 3)
- TNF (tumor necrosis factor)
- VEGFA (vascular endothelial growth factor A)

Link: https://www.disgenet.org/browser/0/1/0/C0156181
